# leukocyte mediated immunity

Organism: Homo sapiens
Source: Gene Ontology annotations
Aspect: biological process
Evidence codes: IEA electronic annotation

Any process involved in the carrying out of an immune response by a leukocyte.

Genes annotated directly (2):
- PIK3CB (phosphatidylinositol-4,5-bisphosphate 3-kinase catalytic subunit beta): involved in, IEA
- PIK3CD (phosphatidylinositol-4,5-bisphosphate 3-kinase catalytic subunit delta): involved in, IEA

Further genes annotated to more specific terms (256):
JAGN1, AZU1, PCYOX1L, IGHV8-51-1, BTN3A3, CD40LG, A0A0J9YW62, C3, CD226, NKG7, IGHG4, IGHV1-8, GZMB, KMT2E, NFKBIZ, HLA-G, IGHV3-38, IGLC1, SLA2, C1QC, IGHV5-51, S100A13, CR2, BATF, IGHV3OR16-8,
SLC18A2, KLRC2, KLRC4, DAO, IGHV7-81, PRF1, IGHD, IGHE, ARG1, IGHV3OR16-12, C5, TUBB4B, CLNK, SLAMF7, CSF2RB, MAD2L2, BTN3A2, IGHV3-53, IGHV3-23, IGLC3, IGHV2-70, NR4A3, LYST, STX11, CD81,
RAB44, CD46, CD74, IGLL5, IGLC7, ELANE, IGHV3OR16-13, FCGR1A, IGHV3-21, IGHV4-61, CCR6, IGHV1OR15-1, ANXA3, IGHV4-59, WDR1, IGHV3-49, C1QA, GNAQ, C4BPA, FCER2, FCGR2B, IGHV1-2, CD70, GRB2, MSH6,
RAET1G, PLA2G1B, TUBB, C1S, FCER1G, IGHV3-66, IGHV1-69, IGHV4-30-4, IGHV3-64D, IGHV2OR16-5, IGHV4-38-2, IGHV1-46, IGKC, SLC11A1, TREM1, FCER1A, FCRLB, IGHA2, CR1L, IRAK4, MPO, IGHV3-43, SHLD1, IGHV1-58, MRGPRX2,
EXOSC6, IGHV3-30-5, TRB, PVR, MSH2, TYROBP, IL21R, IGHV3-16, IGHA1, IGLL1, IGHV5-10-1, CBL, LYN, IGHV6-1, CTSC, IGHV1-69D, IGHV2-70D, KLRK1, F2, PLEKHM2, RAET1L, IGHV3-7, FCMR, IGHV4-34, GATA3,
IGHV3-15, EMP2, CEBPG, IGHV3OR16-17, CTSH, IL6R, A0A0J9YY99, IGHV3-43D, IGHG2, ARL8B, KIR3DL1, JAG1, VAMP8, SHLD3, IGHV3-20, IL6, STXBP3, IGHV1-45, SCART1, PIK3R1, CD40, CLEC2A, RNF168, IGHV4-4, IL2RB,
ACE, IGHV3-13, TRAF3IP2, IGHV3OR16-9, IGHV1OR21-1, IGHV3-30, BTK, RAET1E, VAMP7, IGHV4-30-2, IGHV1-69-2, IGHV4-28, VAV1, IGHV4OR15-8, IGHV3-72, SCN11A, KLRC1, IGHV3-9, IGHV3OR15-7, EXOSC3, TLR8, GNL1, ADAM17, HSPD1, IGHV1-38-4,
IGHV3OR16-10, IGHV3-64, IGHV3-74, CR1, CD27, FCGR3A, RNF8, LOC102724971, CORO1A, KLRC3, IL21, C4A, C1QB, ZP3, SNAP23, IGHV3-11, CARD9, A0A0J9YWU9, RFTN1, IGHV3-30-3, NBN, IGLC6, CCL3, IL9R, TRA,
CD2, C2, CD8A, MYO1G, NECTIN2, KLRD1, IGHV2-5, FCGR1BP, KLRF2, IGHV4-39, IGHV1-24, GPR15LG, SANBR, GNAI1, IGHV1OR15-9, GSDMB, KIF5B, CTSG, STXBP2, IL2RG, PIK3CG, FCGR3B, IGHV3-33, CD19, IGHG1,
LIG4, KIT, IGHV2-26, IGHV3-35, HLA-A, IGHV1-3, FCGR2A, GRP, SERPINB9, FCGR2C, IGLC2, IGHV3-38-3, ULBP3, IGHV7-4-1, ULBP2, FCAR, IGHV3-73, IGHV4-31, HCST, IGHG3, MILR1, SHLD2, VAMP2, MICA, PCYT1A,
IGHV1-18, C1R, CHGA, AIRE, ULBP1, IGHV3-48

Identifier: GO:0002443
Synonyms: immune cell effector process; immune cell mediated immunity; leucocyte immune effector process; leucocyte mediated immunity; leukocyte immune effector process
Parent terms: is a immune effector process
Child terms with annotated genes: leukocyte mediated cytotoxicity (63); myeloid leukocyte mediated immunity (59); lymphocyte mediated immunity (214)
